microRNA set: C6orf89
Species: Homo sapiens
Database: miEAA, miRTarBase mature

microRNAs (28):
- hsa-miR-4701-5p
- hsa-miR-10b-5p
- hsa-miR-3187-3p
- hsa-miR-6837-5p
- hsa-miR-3918
- hsa-miR-193b-5p
- hsa-miR-7113-5p
- hsa-miR-4662a-5p
- hsa-miR-6895-5p
- hsa-miR-3170
- hsa-miR-548s
- hsa-miR-6855-5p
- hsa-miR-6890-5p
- hsa-miR-1245b-3p
- hsa-miR-10a-5p
- hsa-miR-124-3p
- hsa-miR-4685-5p
- hsa-miR-6865-3p
- hsa-miR-6741-5p
- hsa-miR-3620-3p
- hsa-miR-6868-5p
- hsa-miR-6802-3p
- hsa-miR-4435
- hsa-miR-411-5p
- hsa-miR-7106-3p
- hsa-miR-5580-5p
- hsa-miR-6832-5p
- hsa-miR-588
